# Hand deformities

Organism: Homo sapiens
Source: DisGeNET, all sources
Class: Anatomical Abnormality

Score 0.3 or more (3):
- SMARCD1 (SWI/SNF related BAF chromatin remodeling complex subunit D1)
- PIGB (phosphatidylinositol glycan anchor biosynthesis class B)
- EIF4A3 (eukaryotic translation initiation factor 4A3)

Score 0.1 to 0.3 (43):
- ATP7B (ATPase copper transporting beta)
- TYMP (thymidine phosphorylase)
- GATA1 (GATA binding protein 1)
- GLA (galactosidase alpha)
- HK1 (hexokinase 1)
- KCNA1 (potassium voltage-gated channel subfamily A member 1)
- POLG (DNA polymerase gamma, catalytic subunit)
- RPL5 (ribosomal protein L5)
- RPL11 (ribosomal protein L11)
- RPL15 (ribosomal protein L15)
- RPL18 (ribosomal protein L18)
- RPL26 (ribosomal protein L26)
- RPL27 (ribosomal protein L27)
- RPL35A (ribosomal protein L35a)
- RPS7 (ribosomal protein S7)
- RPS10 (ribosomal protein S10)
- RPS15A (ribosomal protein S15a)
- RPS17 (ribosomal protein S17)
- RPS19 (ribosomal protein S19)
- RPS24 (ribosomal protein S24)
- RPS26 (ribosomal protein S26)
- RPS27 (ribosomal protein S27)
- RPS28 (ribosomal protein S28)
- RPS29 (ribosomal protein S29)
- TBX1 (T-box transcription factor 1)
- TYROBP (transmembrane immune signaling adaptor TYROBP)
- UROS (uroporphyrinogen III synthase)
- ALMS1 (ALMS1 centrosome and basal body associated protein)
- GAN (gigaxonin)
- DGCR6 (DiGeorge syndrome critical region gene 6)
- ESS2 (ess-2 spliceosome associated protein)
- TRIP11 (thyroid hormone receptor interactor 11)
- DGCR2 (DiGeorge syndrome critical region gene 2)
- ABCC9 (ATP binding cassette subfamily C member 9)
- NDRG1 (N-myc downstream regulated 1)
- PNPLA6 (patatin like domain 6, lysophospholipase)
- RPL35 (ribosomal protein L35)
- DONSON (DNA replication fork stabilization factor DONSON)
- RRM2B (ribonucleotide reductase regulatory TP53 inducible subunit M2B)
- ADA2 (adenosine deaminase 2)
- DGCR8 (DGCR8 microprocessor complex subunit)
- GNPTG (N-acetylglucosamine-1-phosphate transferase subunit gamma)
- TSR2 (TSR2 ribosome maturation factor)

Score below 0.1, mostly text-mined (14):
CANT1, XYLT1, CRP, FGF8, FGFR1, PAX3, SNRPA, TFAP2B, TP63, FGF17, FGF16, CHST3, ABCA12, BHLHA9

UMLS: C0018564
